Organism: Caenorhabditis elegans
Source: WormEnrichr library Coexpression Predicted GO Molecular Function 2018
Set type: genes predicted for the term from their co-expression with genes already linked to it

Genes (135):
- ckr-2 (G-protein coupled receptors family 1 profile domain-containing protein)
- cpz-2 (cathepsin X)
- unc-82 (Protein kinase domain-containing protein)
- kcc-2 (K+/Cl-Cotransporter)
- saeg-1 (Suppressor of activated egl-4 protein 1)
- mlk-1 (Mitogen-activated protein kinase kinase kinase mlk-1)
- slo-1 (BK channel;Calcium-activated potassium channel slo-1)
- pitp-1 (DDHD domain-containing protein)
- gon-2 (LSDAT_euk domain-containing protein;Transient receptor potential channel)
- egl-15 (Myoblast growth factor receptor egl-15;receptor protein-tyrosine kinase)
- egl-19 (Voltage-dependent L-type calcium channel subunit alpha)
- mca-3 (Calcium-transporting ATPase)
- pde-4 (Phosphodiesterase;putative 3',5'-cyclic-AMP phosphodiesterase pde-4)
- unc-104 (Kinesin-like protein unc-104)
- eps-8 (SAM domain-containing protein;SH3 domain-containing protein)
- atgp-1 (Aamy domain-containing protein;alpha-glucosidase)
- inx-1 (Innexin)
- pcp-1 (Putative serine protease pcp-1)
- mgl-2 (G-protein coupled receptors family 3 profile domain-containing protein)
- itr-1 (Inositol 1,4,5-trisphosphate receptor itr-1)
- unc-14 (RUN domain-containing protein)
- unc-103 (Cyclic nucleotide-binding domain-containing protein;Potassium voltage-gated channel unc-103)
- lev-11 (Levamisole resistant protein 11;Tropomyosin;Tropomyosin isoforms a/b/d/f;Tropomyosin isoforms c/e)
- tmc-1 (Transmembrane channel-like protein 1)
- haf-4 (ABC-type antigen peptide transporter)
- dnbp-1 (SH3 domain-containing GRB2-like protein;SH3 domain-containing protein)
- sma-10 (Leucine-rich repeats and immunoglobulin-like domains protein sma-10)
- gpcp-1 (Putative glycerophosphocholine phosphodiesterase GPCPD1 homolog 1)
- kin-29 (Serine/threonine-protein kinase kin-29)
- best-14 (Bestrophin homolog 14)
- avr-15 (Ig-like domain-containing protein;Neurotransmitter-gated ion-channel transmembrane domain-containing protein)
- unc-7 (Innexin;Innexin unc-7)
- R07E3.1 (Papain family cysteine protease;Pept_C1 domain-containing protein)
- seb-3 (G_PROTEIN_RECEP_F2_4 domain-containing protein)
- vha-6 (V-type proton ATPase 116 kDa subunit a 3)
- tat-2 (Phospholipid-transporting ATPase)
- ida-1 (Receptor-type tyrosine-protein phosphatase-like ida-1)
- nhx-8 (Sodium/hydrogen exchanger)
- unc-10 (Rab-3-interacting molecule unc-10)
- nhx-4 (Sodium/hydrogen exchanger)
- plc-1 (1-phosphatidylinositol 4,5-bisphosphate phosphodiesterase epsilon-1;Phosphoinositide phospholipase C)
- C04E12.4 (PAW domain-containing protein)
- haf-9 (ABC-type antigen peptide transporter)
- dgk-1 (Diacylglycerol kinase)
- zfh-2 (Zinc Finger and Homeobox;Zinc finger homeobox protein 4;Zinc finger protein)
- prdh-1 (Proline dehydrogenase 1, mitochondrial)
- trk-1 (Protein kinase domain-containing protein)
- twk-8 (Potassium channel domain-containing protein)
- cpna-1 (Copine family protein 1)
- ipgm-1 (2,3-bisphosphoglycerate-independent phosphoglycerate mutase)
- unc-49 (Gamma-aminobutyric acid receptor subunit beta;Neur_chan_memb domain-containing protein;Neurotransmitter-gated ion-channel ligand-binding domain-containing protein;Neurotransmitter-gated ion-channel transmembrane domain-containing protein;uncharacterized protein)
- bar-1 (Beta-catenin/armadillo-related protein 1)
- aldo-1 (Fructose-bisphosphate aldolase 1)
- hda-4 (Histone deacetylase 4)
- unc-43 (Calcium/calmodulin-dependent protein kinase II association-domain domain-containing protein;Calcium/calmodulin-dependent protein kinase type II)
- mrp-1 (ABC-type glutathione-S-conjugate transporter)
- kin-2 (cAMP-dependent protein kinase regulatory subunit)
- npr-28 (G-protein coupled receptors family 1 profile domain-containing protein)
- nhl-1 (RING finger protein nhl-1;RING-type domain-containing protein)
- nep-2 (Neprilysin-2)
- lin-14 (Protein lin-14)
- par-1 (Serine/threonine-protein kinase par-1)
- shl-1 (BTB domain-containing protein)
- ctsa-2 (Carboxypeptidase)
- eef-1A.2 (Elongation factor 1-alpha)
- csq-1 (Calsequestrin)
- got-1.2 (Aspartate aminotransferase, cytoplasmic)
- vha-5 (V-type proton ATPase 116 kDa subunit a 2)
- vha-16 (V-type proton ATPase subunit)
- hif-1 (Hypoxia-inducible factor 1;PAS domain-containing protein)
- pde-1 (Phosphodiesterase;putative 3',5'-cyclic phosphodiesterase pde-1)
- H10E21.5 (RING-type domain-containing protein)
- F21D12.3 (Amino acid transporter transmembrane domain-containing protein)
- lin-18 (Inactive tyrosine-protein kinase RYK)
- mbl-1 (Muscleblind-like protein)
- tpa-1 (Protein kinase C-like 1)
- fut-8 (Alpha-(1,6)-fucosyltransferase)
- unc-18 (Acetylcholine regulator unc-18)
- aex-3 (MAP kinase-activating death domain protein)
- tps-1 (Alpha,alpha-trehalose-phosphate synthase)
- Y70G10A.3 (Solute carrier organic anion transporter family member)
- nkb-1 (Sodium/potassium-transporting ATPase subunit beta-1)
- tax-6 (Serine/threonine-protein phosphatase 2B catalytic subunit)
- unc-9 (Innexin;Innexin unc-9)
- dapk-1 (Death-associated protein kinase dapk-1;non-specific serine/threonine protein kinase)
- C14H10.3 (Pyridoxal-dependent decarboxylase domain-containing protein 1)
- tom-1 (Lethal giant larvae homologue 2 domain-containing protein;V-SNARE coiled-coil homology domain-containing protein)
- mec-1 (BPTI/Kunitz inhibitor domain-containing protein;CRE-MEC-1 protein;Papilin)
- unc-13 (Phorbol ester/diacylglycerol-binding protein unc-13;Protein kinase C)
- unc-68 (Ryanodine receptor)
- unc-2 (Voltage-dependent calcium channel type A subunit alpha-1)
- camt-1 (Calmodulin-binding transcription activator homolog 1)
- klp-4 (Kinesin motor domain-containing protein)
- glt-1 (Excitatory amino acid transporter)
- pept-3 (Peptide transporter 3)
- C18B2.5 (G domain-containing protein)
- aat-5 (Amino Acid Transporter)
- lgc-50 (Ligand-gated ion channel 50)
- gap-1 (C2 domain-containing protein;GTPase Activating Protein family;Ras GTPase-activating protein gap-1)
- azin-1 (AntiZyme INhibitor;Antizyme inhibitor 1;BRCA1)
- abts-3 (Bicarbonate transporter-like transmembrane domain-containing protein)
- nkb-3 (Sodium/potassium-transporting ATPase subunit beta;putative sodium/potassium-transporting ATPase subunit beta-3)
- cest-26 (Carboxylic ester hydrolase)
- zyx-1 (Zyxin)
- gon-1 (A disintegrin and metalloproteinase with thrombospondin motifs gon-1;Peptidase M12B domain-containing protein)
- unc-36 (Voltage-dependent calcium channel unc-36)
- slo-2 (RCK N-terminal domain-containing protein)
- inx-16 (Innexin-16)
- eat-6 (Sodium/potassium-transporting ATPase subunit alpha)
- ace-2 (Carboxylic ester hydrolase)
- pgp-10 (P-GlycoProtein related)
- unc-53 (Adapter protein unc-53;Calponin-homology (CH) domain-containing protein)
- tub-2 (Tubby C-terminal domain-containing protein)
- ZC190.4 (SAM domain-containing protein)
- ketn-1 (Kettin homolog)
- trak-1 (HAP1 N-terminal domain-containing protein)
- mct-4 (MFS domain-containing protein;Major facilitator superfamily (MFS) profile domain-containing protein)
- K02F3.2 (putative calcium-binding mitochondrial carrier K02F3.2)
- pgp-3 (Multidrug resistance protein pgp-3)
- pcp-3 (Peptidase S28)
- bli-3 (Dual oxidase 1)
- mca-2 (Calcium-transporting ATPase)
- pdfr-1 (Calcitonin receptor-like protein 1)
- dlk-1 (Mitogen-activated protein kinase kinase kinase dlk-1)
- gbb-2 (Gamma-aminobutyric acid type B receptor subunit 2)
- pde-6 (Phosphodiesterase;putative 3',5'-cyclic phosphodiesterase pde-6)
- unc-80 (Protein unc-80)
- gbb-1 (G-protein coupled receptors family 3 profile domain-containing protein;Gamma-aminobutyric acid type B receptor subunit 1)
- mct-3 (Major facilitator superfamily (MFS) profile domain-containing protein)
- soc-2 (Leucine-rich repeat protein soc-2)
- lgc-39 (Ligand-Gated ion Channel)
- abt-2 (ABC transporter domain-containing protein)
- him-4 (EGF-like domain-containing protein;Ig-like domain-containing protein)
- gem-1 (MFS domain-containing protein)
- exc-7 (RRM domain-containing protein)

Gene list: potassium ion symporter activity (GO:0022820)
